RNA localization to chromatin
Arabidopsis thaliana, Gene Ontology annotations

A process in which RNA is transported to and maintained in a part of a chromosome that is organized into chromatin.

Identifier: GO:1990280
Synonyms: RNA localisation to chromatin
Parent terms: is a RNA localization
Aspect: biological process
Evidence codes: IMP mutant phenotype

Genes annotated directly (1):
- AT1G54440 (Polynucleotidyl transferase, ribonuclease H fold protein with HRDC domain-containing protein): acts upstream of or within, IMP PMID:24726328
